Organism: Caenorhabditis elegans
Source: Gene Ontology annotations
Aspect: biological process
Evidence codes: IBA biological aspect of ancestor; IEA electronic annotation; IGI genetic interaction; IMP mutant phenotype

Genes annotated directly (20):
- bub-1 (Mitotic checkpoint serine/threonine-protein kinase bub-1): involved in, IMP (results in development of VD neuron) PMID:19526056
- hlh-2 (Helix-loop-helix protein hlh-2): involved in, IGI with lin-32 PMID:11076762
- lim-6 (LIM/homeobox protein lim-6): involved in, IMP (results in development of GABAergic neuron; results in development of chemosensory neuron) PMID:10068647
- unc-86 (Transcription factor unc-86): involved in, IMP PMID:7227647; IMP PMID:8187641; IEA
- atat-2 (Alpha-tubulin N-acetyltransferase 2): involved in, IEA
- mec-17 (Alpha-tubulin N-acetyltransferase 1;N-acetyltransferase domain-containing protein): involved in, IEA
- lin-14 (Protein lin-14): involved in, IGI with lin-4 PMID:8187641; IMP PMID:8187641
- unc-70 (Spectrin beta chain): involved in, IMP PMID:10811831; IBA
- ceh-17 (Homeobox protein ceh-17): involved in, IMP (results in development of ALA) PMID:20501595; IBA
- mec-15 (F-box/WD repeat-containing protein mec-15): involved in, IMP (results in development of touch receptor neuron) PMID:19652181
- ztf-11 (Zinc finger protein ztf-11): involved in, IMP PMID:31386623
- smu-1 (Smu-1 suppressor of mec-8 and unc-52 protein): involved in, IGI with mec-8 PMID:8001796
- dhc-1 (Dynein heavy chain, cytoplasmic): involved in, IEA
- zig-4 (Zwei Ig domain protein zig-4): involved in, IMP PMID:11809975; IMP PMID:12490565
- lin-32 (Protein lin-32): involved in, IGI with hlh-2 PMID:11076762; IMP PMID:11076762; IMP PMID:31386623; IMP PMID:8187641
- ceh-14 (LIM/homeobox protein ceh-14): involved in, IMP (results in development of ALA) PMID:20501595
- alr-1 (Homeobox ARX homolog alr-1): involved in, IMP (occurs in ventral cord neuron) PMID:31691806; IBA
- smu-2 (Smu-2 suppressor of mec-8 and unc-52 protein): involved in, IGI with mec-8 PMID:8001796
- ref-1 (Regulator of fusion ref-1): involved in, IMP PMID:16376329
- ceh-10 (Homeobox protein ceh-10): involved in, IMP (results in development of ALA) PMID:20501595; IBA

Genes annotated directly: involved in, IBA (9):
- ceh-45 (Homeobox domain-containing protein)
- ceh-20 (Homeobox protein ceh-20)
- ceh-54 (Homeobox domain-containing protein)
- ceh-8 (Homeobox domain-containing protein;Homeobox protein ceh-8)
- unc-42 (Homeobox protein unc-42)
- ceh-53 (Homeobox domain-containing protein)
- dsc-1 (Homeobox protein dsc-1)
- unc-4 (Homeobox protein unc-4)
- ceh-40 (Homeobox protein ceh-40)

Further genes annotated to more specific terms (180):
efn-4, lrk-1, madd-4, apl-1, ddr-1, maph-1.3, unc-8, mlk-1, spon-1, axl-1, Y71H2AM.12, unc-39, bug-1, ina-1, cam-1, epi-1, cnd-1, Y71G12B.31, col-99, T07F12.4, pxn-2, sax-3, madd-2, unc-55, cwn-2,
fln-1, Y39A3A.4, mel-11, unc-33, sax-2, zfr-1, unc-30, Y47G6A.5, unc-129, lin-11, F54F2.7, smp-2, manf-1, lin-18, kal-1, svh-2, egl-46, mau-2, svh-1, unc-130, ddr-2, dlk-1, dex-1, rin-1, Y48G9A.9,
nab-1, vab-8, mnr-1, rac-2, dmd-3, unc-51, zig-11, die-1, lam-2, pak-1, unc-115, fmi-1, wve-1, hlh-17, maph-1.1, cmk-1, M04G7.2, ttx-3, cebp-1, spas-1, zig-3, cdh-8, mkk-4, fax-1, mig-10,
gex-2, mab-20, lin-23, ptrg-1, klc-2, gex-3, efn-3, ncam-1, maph-1.2, ast-1, cdk-5, sax-1, unc-104, mig-2, zig-1, unc-53, efn-2, rpm-1, rhgf-1, fkh-2, Y105C5A.24, cdka-1, oig-1, unc-6, enu-3.3,
R06F6.8, cdh-1, mig-15, alfa-1, rig-6, unc-44, smp-1, vab-1, ptp-3, cle-1, lep-2, slt-1, F20H11.4, syg-1, enu-3.2, ngn-1, ten-1, max-2, nid-1, cdh-4, hlh-16, pxf-1, src-1, zag-1, crml-1,
unc-76, dma-1, pink-1, lam-1, grdn-1, hlh-32, nphp-4, rig-3, lin-28, cog-1, cdh-5, C34F6.10, sut-6, lim-7, plx-2, cdh-12, dyf-7, C49H3.3, hlh-31, pry-1, fkh-9, enu-3.5, hmr-1, pmk-3, sor-3,
wrk-1, tax-4, sop-2, enu-3.6, unc-5, enu-3.1, ZK616.65, dgn-1, tmem-107, dgn-2, rack-1, ced-10, C33F10.8, kpc-1, irx-1, sad-1, syg-2, dep-1, unc-3, clec-38, unc-2, clr-1, T28F4.3, tax-2, egl-19,
nmgp-1, mup-2, seu-1, catp-8, unc-40

GO term: neuron development
The process whose specific outcome is the progression of a neuron over time, from initial commitment of the cell to a specific fate, to the fully functional differentiated cell.
Identifier: GO:0048666
Parent terms: is a cell development; part of neuron differentiation
Child terms with annotated genes: neuron development involved in amphid sensory organ development (5); neuron recognition (26); central nervous system neuron development (1); neuron projection development (174); neuron maturation (10); cell morphogenesis involved in neuron differentiation (131)
